# Three Vessel Coronary Disease

Organism: Homo sapiens
Source: DisGeNET, all sources
Class: Disease or Syndrome

Score below 0.1, mostly text-mined (11):
SERPINA5 PON1 CAD VEGFA ACE EDN1 IL6 MTHFR PON2 CCL11 RNGTT

UMLS: C3272265
